Organism: Homo sapiens
Source: Enrichr library DepMap CRISPR GeneDependency CellLines 2023
Set type: genes whose CRISPR knockout reduces the fitness of a cancer cell line
Resource: https://depmap.org/

Genes (686):
AARS2, ABHD11, ABHD13, ABRAXAS1, ACAD9, ACD, ADAT2, ADRM1, ADSS2, AFF4, ALG10B, ALK, ALKBH7, AMY2A, ANKRD17, ANKRD52, ANP32E, APC, APC2, APH1B, AQP7, ARF6, ARHGEF5, ARID2, ARMC10,
ARPC5, ARPP19, ARRDC1, ARSB, ARV1, ASCL1, ATIC, ATN1, ATP23, ATP5MC2, ATP5ME, ATP5PF, ATP6V0E2, ATXN2, ATXN7L3, AURKAIP1, B3GAT2, BAMBI, BARD1, BBLN, BCDIN3D, BCKDHB, BCS1L, BORCS8, BRAT1,
BRK1, BTBD17, BTBD9, C11orf91, C16orf86, C17orf58, C1D, C1orf56, C1QBP, C2orf68, C3orf38, C8orf33, CAB39, CACNB3, CAD, CARM1, CARS2, CASC3, CASQ2, CASZ1, CCDC121, CCDC62, CCND3, CCNF, CCNJL,
CCNL2, CD83, CDC20B, CDIN1, CDK6, CDX4, CENPX, CEP72, CEP78, CEP85, CEP97, CERK, CHKA, CHTF18, CIAO2A, CIMIP2A, CIT, CITED2, CITED4, CKS2, CLDN19, CLK1, CLK2, CMC1, CMKLR1,
CNOT11, CNOT9, COA3, COA5, COA7, COG6, COIL, COMMD6, COMMD8, COPS9, COQ2, COQ3, COX11, COX16, COX18, COX4I1, COX5B, COX6C, CPOX, CSH2, CSKMT, CTXN1, CXXC1, CYB561D1, CYC1,
CYP27B1, CYP2A13, DAXX, DCAF6, DDN, DDX1, DEFB129, DERL2, DHODH, DHRS4, DIP2B, DKK1, DLST, DLX5, DNAJA1, DNAJB6, DOLPP1, DPH6, DPH7, DPM2, DPY30, DRAP1, DROSHA, DSCC1, DUSP12,
DUSP22, DUXA, EDEM2, EED, EEF1AKMT2, EEF1AKMT3, EEFSEC, EEIG2, EFNA3, EGR4, EHMT2, EIF3L, ELOA, EMC4, EMSY, ENKD1, EP300, EPM2AIP1, EPOP, ERAL1, EXOC8, EXTL2, FAM168A, FAM50A, FAM89B,
FANCF, FANCM, FASTKD5, FBXW9, FDX1, FKBP1A, FNDC4, FOXK1, FOXRED1, FRG1, GALE, GALK2, GARIN1A, GART, GAS1, GATA3, GATAD1, GATC, GBA1, GCN1, GDF11, GLI4, GLRX3, GLRX5, GLS,
GNG10, GOLGA6B, GOLM2, GON7, GOT2, GPI, GPX8, GREM1, GRSF1, GSTM4, GTF2A1L, GZMA, H1-2, H1-4, H2AC21, H2AC25, H2AC7, H2AC8, H2BC18, H3C1, H3C4, HAND2, HAP1, HAPLN2, HARS2,
HCFC1R1, HDIP1, HECTD1, HEMK2, HES7, HESX1, HEXIM1, HIGD2A, HNRNPA0, HNRNPA1L2, HNRNPA2B1, HOXA11, HOXC10, HOXC13, HOXC5, HOXD11, HRAS, HS1BP3, HSD3B1, HSF1, HSPA14, HSPA6, HUS1, ICE2, IER3IP1,
IFT172, IGF2BP2, IGFBP3, IGFLR1, IL18, IMPDH2, INHBE, INTS10, IRS2, IRX3, IRX5, ISYNA1, ITPKC, JMJD6, JUNB, KAT2A, KATNB1, KCNA10, KDM5A, KDSR, KHDC4, KHDRBS1, KIAA1143, KIF18B, KIFBP,
KLF7, KLHDC8A, KRTAP10-9, KRTAP17-1, KXD1, LAGE3, LAMTOR1, LAMTOR4, LARP1, LBH, LBHD1, LCE3A, LCN6, LDB1, LHX6, LIMD2, LMNA, LMOD3, LRFN4, LRP8, LRRC73, LSM12, LST1, LTB4R, LYPD6B,
LYRM2, MAB21L1, MANF, MAP3K11, MAP3K20, MAP3K21, MARCHF6, MARCHF9, MATR3, MBD3, MBTD1, MDH2, MDM2, MED13L, MED15, MED19, MED24, MEF2D, MEIOC, MEN1, METTL1, METTL17, METTL23, MEX3A, MFSD11,
MIB1, MICOS10, MICOS13, MIDN, MIMS1, MINDY1, MIPEP, MKRN1, MPHOSPH6, MPV17L2, MPZL1, MRM2, MRPL1, MRPL14, MRPL15, MRPL16, MRPL17, MRPL18, MRPL19, MRPL28, MRPL40, MRPL44, MRPL46, MRPL50, MRPL54,
MRPL58, MRPS18B, MRPS26, MRPS28, MRPS31, MRPS6, MRPS9, MT1X, MT2A, MTFMT, MTO1, MTRF1L, MUS81, MYCN, MYG1, MYO9B, MZF1, MZT2A, MZT2B, NAA30, NAMPT, NAPRT, NBPF3, NDUFA1, NDUFA10,
NDUFA13, NDUFA2, NDUFA6, NDUFA8, NDUFA9, NDUFAF2, NDUFAF3, NDUFAF4, NDUFAF7, NDUFB11, NDUFB4, NDUFB6, NDUFB8, NDUFC1, NDUFS1, NDUFS2, NDUFS3, NDUFV1, NDUFV2, NFATC2IP, NFIB, NFKBIA, NFKBIE, NFRKB, NIPAL2,
NIPBL, NISCH, NME2, NME3, NMNAT1, NOA1, NOTO, NPB, NPL, NR0B2, NR2C2AP, NUDT16L1, NUDT22, NUTM2A, NXT1, OR10A4, OR2C3, OR2L5, OR4K1, OR4N2, OR6C6, OVCA2, P4HTM, PAGR1, PAIP1,
PARL, PARS2, PCGF1, PCGF6, PCM1, PDCD6, PDCD6IP, PDE12, PDS5A, PDSS1, PDSS2, PET117, PFKFB4, PGAP6, PGLS, PHF12, PHOX2A, PIGH, PIGS, PIK3CA, PLA2G4D, PLEKHG6, POGZ, POLE3, POLE4,
POLG, POLG2, POLR1G, PPA2, PPCS, PPIH, PPL, PPM1D, PPM1G, PPP1R3E, PPP4R3A, PPY, PRDX2, PRDX5, PRDX6, PROCA1, PRORP, PRPF39, PRUNE1, PSMD9, PSMF1, PSMG1, PSPC1, PSTK, PTAR1,
PTBP1, PTMS, PUS1, PYGM, PYM1, PYURF, RABIF, RABL2A, RAC3, RANBP3, RAP2A, RARS2, RASD2, RASGRP1, RBKS, RBM10, RBM34, RCC1L, RDH5, RDM1, RELA, REX1BD, REXO2, RHBDF1, RHOF,
RHPN1, RILP, RMND5A, RNF168, RNF181, RPIA, RPL22L1, RPP25L, RPUSD3, RPUSD4, RRAD, RRAGA, RRP36, RSAD1, RUNX2, RUSC1, SATB1, SCG5, SCNM1, SCO1, SCYL1, SDHAF1, SDHB, SELENOH, SEPHS2,
SEPSECS, SERINC4, SETD1B, SETD5, SIGLEC11, SIGMAR1, SINHCAF, SIRT7, SLC16A3, SLC16A4, SLC25A10, SLC25A18, SLC25A22, SLC25A28, SLC25A38, SLC25A5, SLC25A51, SLC2A1, SLC30A9, SLC35G1, SLC38A2, SLC38A7, SLC3A2, SLC4A1AP, SLC4A7,
SLC7A11, SLC7A5, SLIRP, SMG8, SMIM7, SNAI2, SNAP29, SNX12, SNX18, SOWAHC, SOX2, SOX9, SPICE1, SRD5A3, STAG2, STAMBP, STARD9, STAT5A, STK3, STN1, STOML2, STT3B, STUB1, STX10, SUPT7L,
SUZ12, SVBP, SYNCRIP, TADA1, TADA2A, TADA2B, TAF1D, TAF4, TAF5L, TAF6L, TCERG1, TCF7L1, TCF7L2, TDP2, TEDC2, TEN1, TERT, TFAP4, TGOLN2, THRSP, TIMMDC1, TIPRL, TKFC, TKT, TLCD1,
TLX2, TMEM216, TMEM240, TMEM80, TMX2, TNS2, TOX4, TPBGL, TPH2, TPM4, TRIM45, TRIM46, TRIM61, TRIM9, TRIP12, TRMT61B, TSACC, TSFM, TTC9C, TTLL11, TUBE1, TUSC2, TWF1, TXNRD1, TYRO3,
UBA6, UBE2H, UBE2O, UBE2Q1, UBE3D, UBIAD1, UBR5, UCHL5, UMPS, UNC45A, UNC50, UNC5B, UQCC1, UQCC3, UQCRB, UQCRQ, USE1, USP15, USP17L13, UXS1, VEZF1, VMO1, VOPP1, VPS26A, VPS29,
VPS4A, VTI1B, WARS2, WASHC5, WDR4, WDR48, WDR54, WDR83OS, WDTC1, WFIKKN2, XKR7, XRCC2, YBEY, YJEFN3, YPEL1, YPEL4, YTHDF2, ZBTB12, ZBTB18, ZBTB39, ZBTB45, ZFPM1, ZFR, ZMYM2, ZMYND8,
ZNF132, ZNF143, ZNF217, ZNF281, ZNF512, ZNF536, ZNF580, ZNF593, ZNF638, ZNF687, ZRANB2

Gene list: NB-1
